Gene set: decreased body mass index
Species: Mus musculus (genes given as human orthologs)
Database: Harmonizome dataset MPO Gene-Phenotype Associations
Description: less than normal average of a measure of weight for height (Mammalian Phenotype Ontology, MP_0006086)
Link: http://www.informatics.jax.org/searches/Phat.cgi?id=MP:0006086
Set type: phenotype
Association: gene-phenotype associations from phenotyping studies of knockout mice
Measurement: association by various assays depending on phenotype

Genes (14):
- CISD2 (CDGSH iron sulfur domain 2)
- GATM (glycine amidinotransferase)
- GNAS (GNAS complex locus)
- GPD2 (glycerol-3-phosphate dehydrogenase 2)
- HTR2C (5-hydroxytryptamine receptor 2C)
- LPAR1 (lysophosphatidic acid receptor 1)
- PPARG (peroxisome proliferator activated receptor gamma)
- PRCP (prolylcarboxypeptidase)
- PREP (prolyl endopeptidase)
- PTP4A3 (protein tyrosine phosphatase 4A3)
- SAMD4A (sterile alpha motif domain containing 4A)
- SDC3 (syndecan 3)
- SLC2A4 (solute carrier family 2 member 4)
- TWSG1 (twisted gastrulation BMP signaling modulator 1)
